# FMC1

Organism: Homo sapiens
Source: miEAA, miRTarBase mature

microRNAs (11):
- hsa-miR-550a-3-5p
- hsa-miR-1271-3p
- hsa-miR-4438
- hsa-miR-4794
- hsa-miR-7151-3p
- hsa-miR-3116
- hsa-miR-550a-5p
- hsa-miR-103a-3p
- hsa-miR-6807-5p
- hsa-miR-664a-5p
- hsa-miR-661
